Set: Colitis
Species: Homo sapiens
Database: Harmonizome dataset DISEASES Text-mining Gene-Disease Association Evidence Scores 2025
Description: Inflammation of the COLON section of the large intestine (INTESTINE, LARGE), usually with symptoms such as DIARRHEA (often with blood and mucus), ABDOMINAL PAIN, and FEVER. (Experimental Factor Ontology, EFO_0003872)
Set type: disease
Association: gene-disease associations from automated text-mining of biomedical literature
Measurement: association by text-mining

Genes (3212):
TNF, IL10, IL1B, IL6, IFNG, IL17A, CD4, FOXP3, IL22, TLR4, NOD2, OCLN, TGFB1, CD8A, IL4, TJP1, STAT3, MPO, IL2, CTLA4, CRP, IL18, CXCL8, IL13, TLR2,
MYD88, IL1A, CLDN7, CLDN1, STX2, MUC2, TBX21, ITGAM, ST8SIA2, PTGS2, RAG1, REG3G, ITGAX, FFAR2, CCL2, CD274, NFKB1, ITGAE, IL23R, ATG16L1, CASP1, ALB, CLDN2, PTPRC, IL5,
CSF2, AHR, AKT1, MADCAM1, NLRP3, NFKBIA, CXCL1, RAG2, TLR5, CD28, STX1A, IL33, IL17F, ACTB, CD86, PDCD1, CTNNB1, NLRP6, IL10RA, CD80, PPARG, STAT1, GAPDH, CD40, ICAM1,
PIK3CD, TLR9, LGR5, PIK3CG, PIK3CA, SELL, MTOR, CASP3, PIK3CB, HCAR2, IDO1, ATP12A, ATP4A, CARD9, CXCL10, TP53, FFAR3, HMOX1, CDH1, CCR6, IRGM, ACKR2, JAK1, NOD1, LTF,
IL23A, CCRL2, CLEC7A, IL9, CCL5, TFF3, JAK2, CD19, CCR9, GATA3, CCL20, CD44, IL7, IL15, MMP9, IL1R1, RORC, CCL3, BCL2, HIF1A, JUN, TLR3, IL7R, TNFSF15, FCGR3A,
FCGR3B, INS, TNFRSF1A, IFNB1, STAT6, CSF3, NR1H4, MAPK3, IKBKB, LCN2, PXDN, PXDNL, GPT, VCAM1, NLRC4, TMEM201, CD69, TRAF6, CX3CR1, IFNA1, ARG1, CLDN3, GPBAR1, ICOS, CXCL9,
CXCR3, CCR2, MRC1, CCL4, CCR7, EGFR, IL10RB, IL17RA, EGF, CD68, CD40LG, CXCL2, TAC1, NOS2, NFE2L2, TYK2, TSLP, ENTPD1, GZMB, AOC3, CLDN4, MYC, STAT5B, NT5E, TRPV1,
IRF4, JAK3, CXCR2, RELA, SRC, IDO2, STAT5A, FOS, TLR7, TNFRSF18, GPX2, NR1I2, CHUK, HDAC9, REG3A, LAG3, CASP8, SOCS3, AIM2, KRAS, GSDMD, PDCD1LG2, FASLG, IRAK1, IL11,
CD1D, PRF1, CXCL5, CSF1, SIRT1, TLR1, CCL11, FN1, SMAD3, IL2RA, REL, GPX3, IL6R, GCG, TNFRSF4, RIPK1, HP, SOCS1, CXCR4, CCND1, LEP, CD276, GPX8, NCR1, GPX5,
GPX7, IL18R1, NLRP12, F11R, GPX6, CCR5, CXCL12, RIPK2, CAMP, PPARA, STAT4, XBP1, TJP2, TPH1, CCL25, MUC1, THY1, AREG, HMGB1, CYBB, NQO1, IRF3, VIP, BRAF, IL22RA1,
PIK3C3, BCL2L1, DEFB4A, FCGR2A, BAX, PRTN3, RSPO1, SYK, RELB, MMP3, NLRP1, PYY, FUT2, RETNLB, FCGR2B, OLFM4, HAVCR2, SMAD7, PTGER4, KEAP1, CREB1, FCGR1A, CD27, CXCR5, PRDM1,
MAF, PTEN, TNFRSF1B, LY96, APC, RIPK3, SIGIRR, PIGR, IRF1, IL3, SELP, ELANE, PCNA, IKBKG, CD34, IGF1, TNFSF11, IL12RB2, CD163, IL4R, KIT, CLDN8, TRPA1, BATF, PYCARD,
SELE, MAPK8, TNFAIP3, ANXA5, FGF7, HLA-DRB1, CXCL11, CXCL13, ACE2, ITGB2, IL12RB1, SPHK1, TNFRSF25, ACE, PTPN2, SPI1, POMC, HPRT1, IL37, TNFSF13B, MMP2, GSK3B, TNFRSF9, PECAM1, TIGIT,
FABP2, SLC26A3, CEACAM5, IL26, TNFSF4, CCK, IL33R, SLC9A3, IL1RN, TREM1, SMAD2, TNFAIP6, SLC22A4, MLKL, IRF5, IL25, CCL17, BDNF, MEFV, KLRK1, DEFA5, IL22RA2, SCARB1, CYCS, ANXA1,
ERBB2, ALPI, TIMP1, LTA, ATG5, KLRG1, CD209, S1PR1, CASP9, LOX, PTPN22, DDX53, LCK, CLDN5, KLRB1, CLDN15, MOG, ITGB7, DUOX2, CGAS, FGF2, EPCAM, CD36, RHOA, ADIPOQ,
BECN1, ARG2, MMP7, ADAM17, MUC5AC, CD5, CCL22, TPMT, CYP1A1, TOR1A, XIAP, ATOH1, OSM, IL17C, GPR35, APOE, NCAM1, SCARB2, MIF, EOMES, HGF, CD38, CCL21, SMAD4, CD83,
TLR6, AOC1, MUC4, IRAK4, EIF2AK3, TLR8, IRF8, IL27RA, MARVELD2, CCL19, TGFBR2, H3-4, H3C13, H3-5, H3C12, HNF4A, CDX2, BCL6, CISH, TGM2, SLC15A1, CTSG, NFKB2, IL21R, H3-3B,
DEFB1, FOXO1, LOC102723996, NOG, CXCR1, GHRL, FPR2, AGT, NOX1, ESR1, GPR15, IFNAR1, HSP90AA1, CSF1R, LGALS3, CDC42, SERPINA1, ASCL2, HSPA5, TFRC, ERN2, LTBR, PTPN11, CXCR6, NCF1,
DEFA6, HSP90AB1, HSPA4, VIL1, NGF, PADI4, FGF10, FOXO3, CYP3A4, CCR3, ITGA4, CRH, ERN1, GZMA, AQP8, ZAP70, RUNX3, MYH14, MUC13, CX3CL1, CD3E, CFTR, FADD, PMEL, CXCL16,
PRKACA, TACR1, IL19, GPT2, CLEC6A, TBK1, ERVW-1, CCL27, PRKACG, PRKACB, IL13RA2, PARP1, ALOX5, HBEGF, IL2RB, F3, XCR1, S1PR2, SAA1, IRF7, SPP1, PPARGC1A, NCF4, LTB, ATG7,
LBP, ORMDL3, ERV3-1, SLC5A8, ERVFRD-1, HLA-B, IL36R, MAVS, TRAF3, ICOSLG, BCL10, DCLK1, CYP7A1, TTC4, CD47, TFF2, GPX4, IL18RAP, ADORA2A, TXN, FCGBP, IL17RC, IRAK3, GAST, KLF4,
MMP1, FGF4, IL2RG, S100A8, IFNA2, B2M, SDC1, NOTCH1, NELFCD, AIF1, FAS, KDR, ITGAL, NFIL3, RNF186, PPARD, RPS6KB1, WNT3A, CCR1, HSPD1, FGF9, NCR2, FGF16, CYLD, GUSB,
ARRB2, SLC22A5, HDAC1, S1PR5, FGF5, IL17RB, TIRAP, LYPD8, PPIG, FGF18, CXCL3, FGF20, NKX2-3, ITGB1, FGF6, PTGES, FGF22, ATF6, FGF17, FGF3, DNMT1, ALOX15, SIRPA, BTK, CLEC4E,
LRG1, ENG, SLC10A2, DNTT, HDAC3, FPR1, SNAI1, NR3C1, SAA2, FFAR4, S100A12, FGF8, SPHK2, XDH, RETN, DPP4, GSDMA, TDO2, TOLLIP, CCL7, SLC6A4, NFKBIZ, PLA2G2A, IFIH1, PTGS1,
IL24, EPAS1, BIRC5, NCF2, HLA-DQA1, C3, ABCB1, CCL24, CHGA, C1GALT1, NFATC1, MAPK1, NR4A1, PKM, IL27, MAPK14, IL1R2, BACH2, TRADD, KNG1, TGFB2, TBL1X, CD2, CEACAM6, HLA-A,
IL13RA1, GPR55, IFNGR1, HAMP, TGFA, F2, SST, MALT1, EP300, CDH17, DUOX1, MLH1, GP2, NLRX1, GUCY2C, DLG5, GOT2, MMP13, PI3, MMP10, EPO, IL17B, WAS, CDKN2A, BCL2L11,
TNFRSF10A, DEFB4B, NOS3, REG4, CD24, CTSB, CCL8, SERPINE1, CHI3L1, IL18BP, NFATC2, IL6ST, CD1C, ARRB1, CYP27B1, TJP3, BATF3, STAT2, S1PR4, FCGRT, GDNF, CTSS, ULK1, DNAH8, BTLA,
CD247, LRRK2, AICDA, CYBA, DUOXA2, NR0B2, TRPV4, CLEC4D, NPY, PTGDR2, CLCA1, TNFSF10, PGLYRP1, LTB4R, GSR, ITGA2, CCL1, FFAR1, NEK7, NOS1, LGALS9, TTC7A, MAP2K1, HLA-DQA2, IL1RAP,
GUCA2B, RNASE3, CCN2, NRP1, BIRC2, SLC2A1, GPR65, GUCA2A, AGER, WNT5A, AXIN2, SELPLG, DEFB103A, TAB2, PANX1, MUC6, AIRE, CD63, POTEF, MMP12, ALDH1A2, SLC6A19, SLC11A1, SREBF1, MUC5B,
MAP3K7, KLRD1, CTRB1, CD74, CEACAM1, GSDME, TNFRSF14, MYO9B, HPGD, CCL26, CGN, MUC17, TXNIP, LRRC32, FABP6, CCR8, CMKLR1, SOX9, ID2, CTRB2, CFLAR, REN, TGFB3, ZG16, CEBPB,
IL17D, HLA-DQB1, FUT4, TCF7, NAIP, CD9, FAAH, P2RX7, CALM3, IL17RE, CALR, SLC9A2, MCL1, CRHR2, CD33, SIGLEC1, IKBKE, FLT3LG, PSMB8, VWF, TRPM8, LAMP1, RUNX1, MSH2, EPX,
MMP8, ATM, HSP90B1, SLC16A1, IFNA17, IL32, GSDMB, EZH2, ICAM3, PLG, BPI, AGR2, CD177, DUSP1, TNFRSF10B, HDAC2, NUDT15, MBP, LY75, XPR1, HMGCR, H2BC21, LGALS9C, LGALS9B, APP,
TRAF5, CMA1, MAP3K8, LY75-CD302, MPPE1, KITLG, ESR2, HOPX, MAPK12, ARNT, ODC1, MUC12, C5AR1, VEGFC, NLRC3, OSMR, EIF2AK2, NR1D1, PDGFRA, MAP1LC3B, THBS1, COL1A1, VIPR1, RSPO3, CDH2,
CD81, IL38, CALML3, CALML5, CALML4, SPDEF, EPRS1, CALML6, CIITA, MAPK13, BEST4, FGF19, BCR, TGFBR1, DIABLO, PGLYRP3, AQP3, SUCNR1, GNA12, HCAR1, ACKR4, LRIG1, CRHR1, LDLR, IKZF1,
TNFSF14, TNFRSF11B, HLA-C, IFNA4, CD70, SOD2, CHAT, BCL3, SNCA, BMI1, MET, IL36RN, CARD11, KLRC1, S100B, PTK2, IGF1R, LIF, SLC9A8, LYN, COMMD3-BMI1, EDN1, EREG, S1PR3, NOX4,
IL16, GLB1, ACHE, GCLC, CAV1, DICER1, CD55, CD226, TAB1, ITLN1, CDK4, ZBTB7B, CHIA, IFNA13, S100A9, CDH5, CDKN1A, HSPB3, ENPP7, VIPR2, TRAF1, ABCG2, CASP5, LRBA, AMY2A,
FAT1, THBD, IFNA5, MSH6, PDE4A, SQSTM1, ADA, IFNA10, IFNA21, IKZF3, C1GALT1C1, ADRB2, IFNA7, CADM1, IL21, EGR1, SMOX, IFNA6, TNFRSF8, BIRC3, ALK, IFNA14, PLCG1, IFNA8, CYP1A2,
JAG1, ATG12, AMY1B, IFNA16, HRH2, IKZF2, CYP2E1, ABCB4, APOA1, MBL2, ZEB1, HRH4, CD160, CKM, IL31, RNASE2, TLR10, GPR183, CR2, LACC1, REG1A, PROM1, FLT1, NR1I3, CD52,
ATF3, INSR, REG1B, VAV1, KLF2, AXIN1, NFKBIB, GFAP, PSMB9, HPGDS, CKB, LYZ, PTGER3, RORA, MLN, ALDH18A1, CKMT1B, NLRC5, CXCL6, CKMT2, MAPK11, SLCO6A1, CRLF2, CCR10, DHX58,
HLA-DRA, ZC3H12A, TNFRSF13C, FGF13, NRAS, TMPRSS2, MERTK, FLT3, IL3RA, GNAQ, SLC2A4, PDPN, SPN, MDM2, NTS, ANK1, CASP7, PRKCA, TH, MUC19, CTAG1B, DNMT3A, IFNL1, EGLN1, NLRP7,
CDK2, YAP1, FYN, LOC102723407, PADI2, P2RY2, SOD1, TIMD4, HDAC6, SLPI, AMY2B, MGLL, ISG15, STK11, TNFSF12, RAC2, CTRL, RUNX2, ANGPTL4, BMP2, SIRT6, NAPEPLD, TSC22D3, LYVE1, ETS1,
KAT2B, KCNN4, NAMPT, ELN, IFI16, CARD8, DDIT3, SOX2, IRF9, BCKDHA, PSMB10, TRAF3IP2, NTRK1, WNT3, MME, BGLAP, SLC15A4, ADM, INPP5D, IFNGR2, UGT1A6, PLCG2, WNT2B, ALDH1A1, SNAI2,
MAP3K5, INAVA, IL15RA, CBS, EGR2, PVR, BTNL2, HSPB1, PDGFRB, IFNAR2, FURIN, UGT1A1, ENO1, ITK, MGAM, HLA-G, STUB1, CD1B, SGK1, SI, PTGER1, TNFSF8, ERAP1, TET2, TYROBP,
ABL1, DKK1, SLC5A1, TNFSF9, IL34, PLA2G10, IL17REL, CNR1, PLA2G4A, HDC, TRAF2, ELAVL1, SPIB, TPI1, HMGCS2, SIRT3, EGLN2, ABCA1, PLAU, PMS2, LEPR, PPBP, CEACAM8, ADORA3, SCT,
LDHA, LEF1, UGT1A10, KAT2A, SLC51A, ALPP, GPR18, HLA-E, CD79A, SLC6A14, PF4, APOB, RARRES2, UGT1A4, TREM2, CYP27A1, GJA1, SLAMF1, FGL2, MAGEA3, TCHP, ORM1, SERPINC1, NFE2, IRS1,
UGT1A7, HTR3A, FCER1G, CYP8B1, LMNB1, VNN1, ZFP36, EIF2AK4, ANPEP, MICB, PCSK1, ITGA1, ADAM10, TYR, DLL1, UCHL1, CD22, TPO, TFF1, IRAK2, FCAR, ITGAV, AXL, KDM6B, UGT1A8,
MX1, OGA, POU5F1, SLC3A2, SIRT2, NOTCH2, TERT, GLI1, MAPKAPK2, PGLYRP4, GPR32, LTB4R2, ECM1, ZBTB16, EZR, EGLN3, GFI1, PNLIP, GRB2, IFNL2, GPR84, JCHAIN, ATP7A, GLP2R, NCR3,
COL1A2, SLC44A4, CD244, SLC7A11, NPR3, TRIM31, TACR2, LPL, TBP, NANOG, CYP1B1, XCL1, EIF2S1, RPTOR, NKRF, KCNA3, ATF4, IL17RD, TNFRSF13B, CD58, TNIP1, WNT1, MMP14, FLT4, CCNL2,
OTOP2, ZBP1, MAP2K3, GBP5, TTR, PTH, P2RX3, GPR119, LAP3, DMBT1, RET, CLDN14, SDHC, POSTN, APAF1, CYP2C9, GPR68, DLL4, CLTA, STING1, MFGE8, DEFA1B, NFKBIE, GCLM, IGF2,
PMP2, CD101, P2RY6, SOCS2, GBP1, LALBA, CPT1A, TEK, B3GAT1, UCP1, UCN, TAGAP, TG, CD1E, SP1, GZMK, PTK2B, SLC2A2, PINK1, STC1, PLEK, CNR2, PROCR, CTSL, VTN,
ITGB8, CCL18, MAPK7, CD3G, GAL, C3AR1, TNFSF18, CASP4, GPR4, CCL13, KRT20, DNMT3B, CEBPA, AHRR, NLRP4, HRH1, MAPK9, IKZF4, SPINK4, FLG, ORM2, KRT8, CTH, CHIT1, ADK,
CDK1, DOCK8, OXT, AKT2, ALPL, HSPB2, UCN2, IFIT1, ZNF683, PSMD5, CASR, ROCK1, TCF4, BSG, CD200, ABCB11, RBPJ, STIM1, ENTPD8, P2RX1, ITIH4, GPR132, MAOA, MYLK3, TRIM21,
GNLY, CD1A, VDAC1, NFATC3, PELI3, ACOD1, FERMT1, ENPP2, IFNLR1, CLEC9A, ANXA8, ACSL4, HSH2D, OPRM1, FASN, PPP1R3A, TNFRSF12A, RNF31, NTN1, IL9R, RABIF, AFDN, TMC6, C4A, SERPINH1,
TFAM, ICAM2, TLN1, LRP5, ELAVL3, SLC35A2, SCD, THPO, TIMP2, EPHB2, TAB3, CD6, HSPA1B, FTH1, TICAM1, LRP6, BRCA1, ADORA2B, PELI1, SHH, PDCD4, LCP2, PTPN1, VCL, EPHX2,
NR5A2, CD207, KLF5, LGALS4, PER2, ANGPT2, BTNL8, PIK3R1, CD46, MUC3A, CLEC4A, CLU, IFITM1, CANX, SCN10A, CSF3R, CYP2C19, BBC3, FOXL1, FLG2, MAP1A, DSG2, UCP2, BMP4, IGFBP3,
TSG101, MTHFR, RXRA, TRAT1, TNFRSF6B, VSIR, LTA4H, ADAMDEC1, GAS6, AQP7, TCF3, ERAP2, PRL, MAOB, TRPM5, MSI1, COL3A1, KRT18, PXN, CYSLTR1, IL20RA, FABP4, CCNB1, CD300LF, RAD51,
PSTPIP1, GREM1, CD7, SELENOP, SH2D1A, CALCOCO2, DEFA1, DROSHA, RARA, CTSK, PPIA, PRKCQ, SLC9A1, RBFOX3, CD200R1, CREBBP, CCL23, PITX1, EIF4EBP1, SLC11A2, GSDMC, SREBF2, AR, S100A4, TRPV3,
SIRT5, MB, RICTOR, KLK3, S100A7, PTAFR, METTL3, B3GAT2, SMPD1, CYP7B1, GLP1R, NCOR1, RC3H1, PFKFB3, TRPV2, RHOB, ST14, NAALADL1, SPTLC2, NFKBID, HK2, ESAM, MT1E, RNF43, PTS,
CFB, LCT, SGPL1, LILRB4, TFEB, HRAS, ALCAM, IFITM3, GABARAPL1, CLEC4C, CYP2D6, PRKCD, FGF21, CDA, ACP5, TYMS, OLR1, TYRO3, CYP24A1, DHFR, RPS6KB2, METTL14, FGFR4, PLEK2, ALPK1,
F2RL1, CTSD, P2RX2, ZEB2, ID3, MYB, PRSS3, PLAT, FSTL1, SIGLEC8, ANGPT1, SH2B3, H4C7, H4C6, G6PC2, GCNT3, RPLP0, RAB27A, SERPINA6, ACAN, CA2, GALP, IDH1, LILRB2, SERPING1,
AGTR1, F2R, NFAT5, MUTYH, CD48, HDAC11, NINJ1, HSPA8, UBE2L3, ABCC2, SPARC, PRDX1, G6PC3, CSN3, P2RX4, SPTLC1, NLRP10, CRYZ, SPTLC3, BTN1A1, SRSF6, SYP, SHARPIN, VIM, ATG3,
CCNA2, BCHE, NKG7, ERBB3, PGF, E2F1, KRT19, CA1, H2AC20, ACACA, CD59, ZUP1, H2AC18, CREM, TSC2, ILK, RAC1, IL36A, SATB1, DDIT4, RBCK1, LSR, NPC1L1, LATS1, RAF1,
JAML, CTNND1, NTAN1, GABARAPL2, VEGFD, MAGEA12, ZBTB46, PTX3, LAMB1, PGK1, TWIST1, FOLR2, DOCK2, ADCYAP1, ENTPD2, BHLHE40, PRKCZ, PTGDR, GPR42, TYRP1, LMNB2, TLN2, CXCL14, MMUT, ADAD1,
LPAR2, ACKR1, CDK6, GDF15, TIMP3, SLC51B, CD3D, CEL, SLC7A5, HTR4, MAP2K4, PCK1, PTGDS, EIF5B, NAAA, DHFR2, ENTPD3, HCAR3, SLC16A3, PAX5, CUL3, HES1, LRP1, HTR1A, UBE2N,
UBASH3A, RAB5A, CDKN1B, IRF2, TSPO, CD8B, CD300A, RPS6, LPAR1, IZUMO1R, MUC20, FOSL2, MCAM, PON1, KCNN3, NTRK2, ITGA2B, BRD4, MSN, IFIT2, MSH3, RAMP1, GATA4, SDHB, ACTA1,
CSN2, GCNT1, LMNA, HLA-DPA1, NGFR, ACLY, SPNS2, HNF4G, FOSL1, MST1, MSLN, G6PD, IFIT3, SLC2A5, GCNT2, ITLN2, H2AX, CYBC1, CUZD1, AFP, LGR4, MS4A1, CTCF, RBP3, ORAI1,
BTNL3, COL18A1, ELMO1, IL36B, CSK, HPSE, IL5RA, IL20RB, PMAIP1, CLEC16A, IL36G, TANK, MGAT5, WNT5B, HPS4, SLC1A5, SFRP2, PSMA7, CA9, PDLIM2, CCN1, EEF1A2, AQP9, AMBP, ITGB3,
NLRP2, ACOX1, SLC40A1, LPO, HMGA2, SLC16A4, NES, TCF7L2, BTN3A1, PLAUR, CLDN18, MAP1S, H6PD, TIPE2, VTCN1, MRGPRX2, RDX, CREB3L3, CDKN3, DHODH, FBXW7, CLDN12, NEUROG3, TNIP3, TOX,
PIAS3, PCSK9, MICA, LANCL2, CPA3, HDAC4, MYLK, ABCC4, SLC12A2, TXNRD1, PRSS1, HLA-DRB5, CDX1, RASA1, CNTF, CSNK1E, MBTPS1, GATA1, PDK1, FGFR1, MAP1LC3A, CHST4, LAT, WIF1, HPX,
HTR2B, ATG14, CERS6, KRT7, PADI6, WT1, BMP7, SOX10, MDH2, GSTM1, FUT7, ERBB4, CP, NECTIN3, CD300C, HDAC7, TCHH, CERS2, RNF112, FNDC5, KAT5, TXN2, CYP3A5, PRKDC, WRN,
JUND, GIP, BTNL9, DNASE1, ALPG, CBL, DLAT, CFL1, DEFB104A, GATA2, DNAJC3, PGLYRP2, HNF1A, PROK2, MGMT, BTN3A2, KLF6, IL12B, SLAMF6, C4B, DENND1B, CYP2B6, TRPV6, BTN2A2, NR4A2,
IDH2, SLC26A2, GNAI2, MAPT, LAMP2, SGPP2, RHAG, FABP1, TBXT, FUT8, PSMG1, PPY, MPG, UVRAG, DPP8, EIF4E, MANBA, GRK2, DEFA4, CH25H, AGO2, CARD14, BTRC, COL17A1, ADAMTS13,
RHEB, SERPINF2, CASP2, CFH, ABCG1, PTPN6, NECTIN2, HCK, BTN2A1, NDFIP1, GZMH, CLDN10, CSF2RB, ITGA6, MTMR3, RB1CC1, GSTP1, BNIP3, RGS1, CCL15, NMU, HLA-DPB1, CLOCK, GBP2, PIK3C2A,
SMOC2, IFNL3, CPA4, ALDH1A3, MPST, CEBPD, FOLH1, SIRT7, PRKN, BCL2A1, MAP1B, EBI3, AVP, A2M, B3GNT6, GOLPH3, FOXO4, ALDH7A1, ITPR3, CALCRL, CASP6, RARB, MUC7, FTO, ADGRB1,
PHGDH, SMURF1, SEMA4A, TRPM2, DLG4, TET1, PNMA3, ST6GAL1, SLC15A3, B4GALNT2, TRIM27, FZD1, VASP, ANO1, RUBCN, CCNA1, CSPG4, FGFR2, SEPSECS, ANXA2, KYNU, USP45, SFRP1, NRBF2, BTN3A3,
CYP19A1, GHSR, BGN, CTF1, PTPRS, CD79B, ST3GAL4, ITPR1, IFNE, EEF2, CFP, PADI3, MAP4K4, APEX1, CUL1, UHRF1, HIF3A, FAP, GC, CD93, PGR, ITGA5, CCDC88B, ZPBP2, TNFSF13,
P2RY12, USP7, CRYGC, SLC5A12, RAB11A, SERPINB1, SULT1A1, TRIM62, SMARCA4, SLC10A1, SAG, DDC, ROS1, PARD3, RPL13A, DEFB104B, CLPS, PRKG1, ADIPOR1, NECTIN1, CRY1, PTGES2, SESN2, GSTA1, TST,
PIEZO1, SAA4, HAVCR1, YY1, DVL1, ADCY10, LGMN, SLC30A10, JAM3, TPM3, SHMT2, OGG1, NPPB, CD96, ITPA, ST6GALNAC1, RHO, TAS1R3, IREB2, FUT1, ATG4B, KLB, GAD2, KIR2DL1, DCN,
CFL2, BLVRA, ATG13, UGT1A3, SLC18A3, CHEK2, RSPO2, MTTP, UGT1A9, FCN1, MARVELD3, ABCC1, LGALS8, LILRB1, DNM1L, RNF5, GLS2, C1S, OTUD3, NOTCH4, EMD, GADD45G, DAPK1, HDAC8, PIK3R4,
GIMAP5, CLEC10A, CPE, RPS6KA2, CAMKK2, COPS5, CPA5, DUSP12, SOD3, HLA-DMA, AZU1, FOLR1, CES1, OAS2, GZMM, PNPLA2, HSD11B1, SLCO2A1, CEP70, SEMA7A, BACE1, NUBP2, ERBIN, FOXP1, GFPT1,
ERMAP, ZMIZ1, GH2, RAPGEF3, TXK, STEAP4, NDRG4, HCLS1, GRN, SLC39A8, CTSC, USP18, RPS6KA1, FABP5, MREG, CHEK1, CYBRD1, SGPP1, SEMA4D, SERPINA3, CYP2R1, SLCO1B1, SBNO2, CHST15, FLNA,
WASL, UGT2A3, SLC26A6, HMOX2, PFN1, JAG2, KLRC2, TNFRSF17, FOSB, UGT2B7, GPR31, GLUL, FZD5, S100A1, SHPK, SP7, NCOR2, SLAMF7, CYP4F3, OPTN, APBA1, ASAH2, BMP3, SELENOS, ZNRF3,
ACADS, CELA3B, AIG1, PLCB2, PJVK, NUMBL, SLC52A2, NPPA, IFNK, RPL32, ABCG5, LIPE, TNFRSF21, PPARGC1B, EPHA2, HTR7, NR3C2, SLC2A3, EHMT2, MKI67, NOXO1, CERK, YWHAZ, ADGRE1, HTR3E,
CD72, TMIGD1, MAP3K14, MSR1, GPR39, CLDN11, PPP1R14A, TSHR, PARK7, OTUD5, SMPD2, AP1M2, MVK, CXCL17, MTR, SDCBP, HRH3, WNT4, PLP1, MS4A2, NTF3, ACKR3, DNAJB1, CLEC4G, SDHA,
NUMB, TRAF4, MAZ, PPM1D, PLA2G2E, POLE, CALCR, HSPG2, RAPGEF4, MFSD2B, GSK3A, ATF2, KDM1A, WNT2, RHBDF2, LPAR5, LTC4S, BEST2, IGBP1, FGF1, IHH, LGALS1, ADGRE2, SHC1, HSF2,
TRPM7, SOST, USP25, MC1R, BAK1, NEDD4, DUSP2, ACTA2, CBFA2T2, NBR1, ANGPT4, CYSLTR2, MYOD1, HTR2A, APLN, NR1H3, BCL11B, SMAD6, DSG1, GLS, PUS10, OTULIN, CELA1, BST2, CSF2RA,
KIR3DL1, NPM1, TPSAB1, BANK1, CPB2, SFTPD, FOXA2, METRNL, VHL, UNC93B1, STAB1, APCS, MT2A, RSAD2, MAP2K6, HSD11B2, ACO1, PRKD2, CERS4, EDN3, NTSR1, DKK2, PFN3, GADD45A, PRKCB,
ASAH1, MAP3K1, C1R, DUSP5, PFN4, PELI2, SDC4, AKR1B1, TK2, PGA4, RARS1, NMUR1, IER3, HTRA1, PROS1, FOXM1, DGCR8, KRT14, CYP26A1, GATA6, PLA2G2D, CYP2C18, RNF183, FCER1A, C5AR2,
SLC15A2, UGT1A5, ITCH, IGFBP5, DHX15, AQP5, FUT3, TICAM2, RNASEL, CCND2, CUTC, BLNK, CCL28, PIK3R2, CTTN, MYL9, MDK, GABARAP, ABCC3, OAS1, RNF20, PGA3, VEGFB, GDF1, CD37,
RASGRP1, PRKD1, BNIP3L, XPO5, SOX4, SP140, POU2F3, DST, SMURF2, SLC30A8, IMPDH2, SAA2-SAA4, CUL2, BMPR1A, XPO1, REEP5, PAK1, HPS5, GADD45B, FOXP2, DES, TACSTD2, WDR18, PBLD, MRPS7,
CD5L, OTUB1, MAP3K12, CERS1, EDNRB, PCSK5, CCL16, TFPI, MLXIPL, SLC29A2, FBXO32, ANG, PYDC1, EPOR, GFM1, ENO2, APOC3, SP100, EFS, SLC37A4, CLCA4, TMPRSS15, LOXL2, BLK, PTCH1,
IFI44, GLRX, MYL2, MATK, CASP10, ALKBH5, DUSP6, PTGES3, ARID1A, IGLL5, MUC16, BATF2, PRG2, GRIN2B, A4GALT, MYL12B, P2RY4, MSTN, F7, CA4, PLIN2, ADAR, S100G, WNT10B, DKK3,
FNDC4, IRS2, SEPTIN9, VNN2, ADORA1, EDNRA, NLRP9, SPINT2, GPER1, PDGFB, BRCA2, AGTR2, RPL19, DRD2, CIRBP, FGL1, PDE5A, CAMK4, ATP5IF1, KCNJ11, HSPE1, PDK4, RACK1, MZB1, HTR1B,
LGR6, CEACAM7, HFE, ATG10, ELF3, PIWIL1, AANAT, SLC46A1, STXBP2, ALOX15B, SLC7A2, HCST, KDM6A, MAP3K13, ALOX5AP, GPI, ASMT, TMBIM6, IGFBP1, DUSP10, TIPARP, CBFB, HPS3, XPNPEP1, TXLNA,
KRT1, CARMIL2, PTGIR, ARPC1B, SQOR, LITAF, CDK5, JARID2, ARPC2, ACSS2, WFDC2, PDZK1, SARM1, RPS6KA5, KIR3DL2, PIK3R3, EEF1A1, STIM2, ADAMTS5, IAPP, YBX1, BBOX1, NOXA1, UGT2B4, COMT,
GSN, ACER3, SELENOK, ECE1, GNRH1, PNOC, HNF1B, ROCK2, SLCO2B1, SLC29A1, ESCO1, TGFBR3, MX2, C1QA, MITF, SRF, WNT11, SERPINB2, ADIPOR2, FZD2, MFN2, PCSK7, P2RY14, SULT2A1, ADAMTS4,
CD82, CYP11A1, VCAN, DSC2, TET3, PGA5, TAGLN, ADCY7, EPHB3, ESRRA, IMMT, LRP2, SKP1, BANF1, SETDB1, NOTCH3, SLCO1A2, KLK11, APOA4, FAM3D, NCOA4, SP3, TIA1, UGT2B17, TRIM22,
CPB1, HAS2, DSG3, PLA2G1B, DEFA3, HDAC10, F10, PRKG2, FMO3, CYP26B1, NEDD8, TAX1BP1, TAS1R2, PRXL2A, CDC25A, ALOX12, KCNH2, PF4V1, NEU3, PPIF, ASPG, FKBP1A, RNASET2, TPSG1, PRSS2,
TFDP3, ARF6, UGT2A2, ULBP1, THBS2, VAV3, PPIB, TGFBI, NUCLEOLIN, SUMO1, AOAH, OTUD7B, RPS6KA3, HMGCS1, ADRB3, NFATC4, SMAD5, SAMHD1, MAFB, PSEN1, HECA, ELF4, GCNT4, FGR, EEA1,
ABCG8, SIRT4, RBL2, LAIR1, SULT1B1, ETHE1, UGT2B15, EFNB2, UCN3, CYP2C8, NAT2, CLEC1B, HNRNPC, CLC, PER3, DNAL1, RAB27B, ATF6B, SNAPC4, PAPSS2, BMP6, SLC5A2, FGF23, P4HB, EDEM1,
PDIA3, YTHDF2, SIGLEC5, KDM4D, EFNA5, PARP2, SCARF1, FLII, DPEP1, SUV39H1, PRMT1, TNFAIP2, PLXNB2, PRMT5, PLIN1, SEMA3A, PIWIL4, WIPF1, CCN4, GNA13, FIP1L1, GCK, KLK1, SAT1, MYH11,
CCR4, KL, GPNMB, SCIN, PDYN, SATB2, WNT6, DSC3, CLEC5A, CYP2A6, FBXO8, UNC5B, SLIT2, ASS1, GRP, MMP28, NF1, PPP3R1, UGT2B28, PRDX4, PLK1, UGT2B11, DDX41, TNFRSF11A, S100A10,
PHC3, PDGFA, TBXAS1, FST, CDH3, TNPO3, LPCAT3, CDH11, C1QB, CES2, PLA2G5, WDR5, FKBP5, BTG1, PHLPP1, MACC1, PIM2, LIFR, DKK4, TUBB, PARG, ETS2, CRY2, MECP2, LSP1,
CELA2A, PROX1, P2RY11, PIAS1, MST1R, SELENBP1, MAFK, DUSP4, SERPINB5, LRRC19, MUC15, CTBP1, LPP, KLKB1, FOLR3, SPINK1, NEIL2, RAP1A, AZIN2, ANKRD55, UGT2B10, APOH, SLC5A6, ULBP2, FADS2,
PRDX6, AKT3, CIDEB, VSIG4, DGAT1, EGR3, CLPB, CAPN14, ESCO2, KIF21B, EBF1, UBE2V1, HNRNPA2B1, AMBRA1, IQGAP1, PPAN-P2RY11, PIEZO2, ATG16L2, TXNRD3, PGAM5, SUCLG2, PLVAP, ACSL1, DSP, MAPK8IP3,
ID1, F5, MAP3K2, MUC21, GYPC, ADAMTS3, XRCC6, ZFP90, HSPA1A, GREM2, MAP3K3, KIR2DL3, PREP, NRG4, CD180, TRIB3, GAD1, ARF1, CCND3, CALB2, CDHR2, TKT, LRRC25, CERS3, SCAF11,
GP1BA, GATM, LATS2, P2RY13, JAM2, P3H1, DAGLA, SLIT3, RAD50, HCRT, STAB2, RBX1, FCER2, NEIL1, NOX5, AGRP, CD84, CDKAL1, EMCN, OXTR, TRIM33, IFITM2, UBD, ASGR1, TTN,
GLUD1, ENPEP, SRM, SRY, WNT7B, JMJD6, AHSG, PENK, LY9, TOMM20, UGCG, HTT, PDPK1, FTL, CNPY3, LUM, TNNI3, MYCN, PDE4B, LAYN, GP6, CHRM3, PRDX2, TCL1A, CLEC12A,
HMBS, KRT5, GBGT1, RALA, KLF10, SOCS5, HPS6, DYNLT1, GNA11, ACR, C5, FERMT3, CDC25C, HEPH, PRDX5, LAMC2, SLC4A2, PRKD3, PMS1, TOX2, TOP1, KMO, NRG1, RRBP1, GDPD3,
EPGN, SOX6, NXPE1, NXPE4, STK39, SDF4, SLC4A4, GFER, GDPD1, MAGEA1, PSME3, YTHDF1, DPP9, CR1, MEX3A, HGFAC, CCNE1, AAK1, CALCB, DGAT2, ATG9A, CYP51A1, COMMD1, MYOM2, FOXA1,
PEG10, OR51E1, TAS1R1, PMCH, GALR1, HORMAD2, IGF2R, CXADR, MMEL1, CHGB, LYST, H1-0, SLC6A20, FCRL3, OGT, KCNJ8, TXNDC9, PPP1R15A, CST3, F8, ARAF, TAPBP, RGS10, PORCN, NFKBIL1,
PLEC, PTPRJ, HNRNPA1, SCN9A, BDKRB2, PIMREG, DAPK3, SLC9A4, SLC13A1, IGF2BP1, SLC6A8, CLDN6, VMP1, SMPD3, TMEM258, IFI35, SETD1A, SRGN, LPAR6, MPL, YDJC, FCN2, MMP11, CREB3, CDH13,
UNG, YIPF6, CEMIP, MAP2K7, PTPRE, CALCA, PURA, SULT1C4, PIK3R5, FOXD3, RO60, COL6A1, PTGIS, IGFBP2, RAB8A, SULT1C3, POLR2A, TRPC1, ACOX3, TCF15, STX3, TNIP2, IL11RA, STMN1, CT55,
TRIM11, GBP4, CCL14, IFI27, LRTOMT, FZD7, MEF2C, XRCC1, NOX3, IL31RA, PHLPP2, TIPE1, LYZL1, TXNDC12, IL4I1, TEAD4, AGRN, SNX10, PGGT1B, ECHDC1, WTAP, TNKS, MYOCD, MASP2, GLG1,
DHX9, AKR1B10, GSTO1, CAST, DNAJB9, TRIM10, CERS5, CCNY, AOX1, DNASE1L3, CYP11B1, DCX, TMIGD2, UNC13D, WNT10A, MFN1, KLRF1, CS, NLRP14, ITGB6, FSCN1, SEPTIN4, PFKM, MARCKS, CYP2J2,
NCK1, CAMK2G, GPA33, CFD, RASSF1, SNAP23, TDG, CLCA2, SPRED2, COMMD10, RGS13, GNPTAB, SDC2, ZFP36L1, ZDHHC7, SLC22A8, RECK, NNMT, NPIPA1, PRSS8, RNF40, PCK2, STX11, TYMP, PLD2,
NUP210, TRIP6, UBE2M, TLCD3B, ANXA6, CDR2, LGALS2, AKR1C3, HSPA9, MARCO, TEAD1, GPR83, SPRR2B, EMSY, ACVR2A, HIC1, NKTR, MPEG1, MARCHF1, FERMT2, ESPN, PHB2, ARHGDIA, ALDH2, NR4A3,
RC3H2, TRPM4, ERO1A, CHST2, GFI1B, CLPP, CA7, SELENOW, HNRNPD, SPRR2A, DRD1, TIGAR, SGMS2, LIPF, NAT1, DLL3, PHF5A, B3GNT7, TRPC6, LILRA6, LPIN2, GPC3, DCT, FGB, CDHR5,
BRINP3, BST1, MGP, VAMP8, GLI2, NPC1, RGS18, IGF2BP2, IGLL1, ACAA2, FCN3, MYO1A, ATG101, GGT1, EFNB1, ENTPD7, AQP10, USP38, UBC, TWIST2, PTPRN, MARCHF7, NPY2R, COPS8, CEBPE,
CSNK1A1, TRIM28, SIAE, MLNR, KCNIP4, CMIP, TRPC5, SLC38A3, BMX, CPT2, COL2A1, AGFG1, COX4I1, ASIC3, FIS1, SLCO1B3, SHBG, MAP3K4, DEGS1, PI16, MCHR1, TIAL1, PRNP, BMP5, CHD7,
MUSK, ARTN, HNMT, PAEP, APBB1IP, A1BG, CARTPT, ALDOA, ALDOB, ANGPTL2, P4HA2, CD300E, MFSD2A, WDR1, SERPINA12, IL1RAPL1, ARSL, DDRGK1, TRPV5, MEP1A, SLC22A1, IFI30, SUCO, RHOC, TPH2,
PRDM16, POLD1, SCN11A, CYP17A1, S100A6, ULBP3, NCOA3, NPHS1, TGM3, RPS9, APOM, TRIM25, GYPA, TKTL1, BID, MBOAT4, POU2AF1, SMAD9, APLNR, MAST3, H2AB1, SOS1, DIO2, HBD, STX1B,
GSTA4, TWSG1, ACO2, LPAR4, BMPR2, NPAS2, SELENOF, SERPINF1, PSAP, GNAL, SUMO2, CTSE, DRD5, SYMPK, IVL, PRKAB1, ENPP1, ELOB, PRSS57, LPAR3, EPHA1, ARHGEF2, SYNPO, BRD2, CLPX,
DOCK1, PRKAA1, CARD10, PIGA, SSB, CHMP2A, WNT9A, SPINT1, PTGER2, PSME1, P2RX5, XYLB, MAG, PRSS16, UFL1, AQP11, TRPM6, EYA4, SCGN, ESPL1, NT5C, L1CAM, TACR3, LPIN1, USP4,
LOC112694756, ADCY5, PPA1, AURKA, BCAR1, TMPRSS4, G0S2, LILRB3, CELA3A, PTN, HTRA2, TMSB4X, CDC37, UBE2I, SUSD2, TGM1, PSCA, TKTL2, TRIM14, GUK1, SEMA4F, VLDLR, WIPI2, CLDN23, SOCS6,
SH2D1B, STEAP3, SMO, RTN4IP1, NR1H2, PYHIN1, CHAC1, PNMA2, MYOG, TAGLN3, ZNF569, FLOT1, ARID5A, GNAT3, USP15, CUEDC2, RAP1B, P4HA1, CYP39A1, DOK2, MYH6, PEBP1, PSME2, ADRA2A, ZNF148,
GPR78, STK4, GATA5, HDAC5, H2BC15, FGA, RB1, TP53BP1, DACT3, EFTUD2, TCL1B, TRIM15, P2RY1, PDCD6IP, RAMP2, PTMA, KDM3A, GART, SAV1, PARP9, OAS3, SLC18A2, GPR17, DPYD, COMP,
SERPINA5, BIN1, B3GNT3, ZYX, PLPP3, HRK, DCLRE1C, AIP, ARF4, KDM4A, SCRIB, EHF, CTCFL, SGMS1, AFTPH, YTHDC1, PTPRK, PTP4A2, BHLHA15, RHOG, AHCY, RTEL1, CSH2, TOP2A, ZNF354B,
PEPD, DEPTOR, MTFMT, HLA-F, SLC6A13, NEUROG1, NDUFA13, WARS1, EIF4G1, CDKN2B, TIPE3, CALHM6
